chromatin remodeling (GO:0006338)
Caenorhabditis elegans, WormEnrichr library GO Biological Process GeneRIF

Set type: genes linked to the term through PubMed papers that mention both

Genes (43):
- air-2 (Aurora/IPL1-related protein kinase 2)
- che-1 (C2H2-type domain-containing protein;Transcription factor che-1)
- csr-1 (Piwi domain-containing protein)
- cul-2 (Cullin-2)
- daf-16 (Forkhead box protein O)
- fos-1 (Transcription factor fos-1)
- gsp-2 (Serine/threonine-protein phosphatase PP1-beta)
- ham-3 (SWI/SNF chromatin-remodeling accessory subunit 1)
- hda-1 (Histone deacetylase 1)
- hmg-1.2 (High mobility group protein 1.2)
- hpl-1 (Chromobox protein homolog hpl-1)
- hpl-2 (Chromobox protein homolog hpl-2)
- hsp-16.1 (Heat shock protein Hsp-16.1/Hsp-16.11)
- htas-1 (Histone H2A)
- jun-1 (BZIP domain-containing protein;Transcription factor jun-1)
- lab-1 (Long arms of the bivalent protein 1)
- let-418 (Protein let-418)
- lin-1 (ETS domain-containing protein)
- lin-15A (Protein lin-15A)
- lin-3 (EGF-like domain-containing protein;Protein lin-3)
- lin-35 (Retinoblastoma-like protein homolog lin-35)
- lin-53 (putative histone-binding protein lin-53)
- lin-56 (Protein lin-56)
- lin-61 (Protein lin-61)
- lsy-2 (Zinc finger protein lsy-2)
- mel-28 (Protein mel-28)
- mes-4 (Histone-lysine N-methyltransferase mes-4)
- met-2 (Histone-lysine N-methyltransferase met-2)
- nfi-1 (Nuclear factor I family protein)
- nurf-1 (Bromo domain-containing protein;Bromodomain-containing protein;DDT domain-containing protein;Nucleosome-remodeling factor subunit NURF301;Nucleosome-remodeling factor subunit NURF301-like)
- pch-2 (Putative pachytene checkpoint protein 2)
- rbr-2 (Lysine-specific demethylase rbr-2)
- rpb-2 (DNA-directed RNA polymerase II subunit RPB2)
- set-2 (Histone-lysine N-methyltransferase set-2)
- sid-1 (Systemic RNA interference defective protein 1)
- sig-7 (Peptidyl-prolyl cis-trans isomerase sig-7)
- somi-1 (Zinc finger protein somi-1)
- spr-5 (Lysine-specific histone demethylase 1)
- swsn-2.2 (SWI/SNF chromatin-remodeling accessory subunit 2)
- swsn-4 (SWI/SNF chromatin remodeling complex core catalytic subunit swsn-4)
- top-2 (DNA topoisomerase 2 top-2)
- ubxn-3 (UBX domain-containing protein 3)
- wsp-1 (CRIB domain-containing protein)
